Organism: Homo sapiens
Source: miEAA, GO Annotations indirect mature (part 2 of 2)

microRNAs, continued:
hsa-miR-5581-5p, hsa-miR-6789-3p, hsa-miR-4674, hsa-miR-6793-3p, hsa-miR-4782-3p, hsa-miR-3179, hsa-miR-1268a, hsa-miR-335-5p, hsa-let-7f-2-3p, hsa-miR-4279, hsa-miR-6895-5p, hsa-miR-4696, hsa-miR-6821-5p, hsa-miR-200a-5p, hsa-miR-346, hsa-miR-4454, hsa-miR-4663, hsa-miR-6757-3p, hsa-miR-5590-3p, hsa-miR-1915-3p, hsa-let-7a-3p, hsa-miR-541-5p, hsa-miR-6504-3p, hsa-miR-3529-3p, hsa-miR-5693,
hsa-miR-1260b, hsa-miR-6884-3p, hsa-miR-7854-3p, hsa-miR-494-3p, hsa-miR-224-5p, hsa-miR-633, hsa-miR-6833-5p, hsa-miR-4330, hsa-miR-3141, hsa-miR-6804-3p, hsa-miR-130a-5p, hsa-miR-6515-3p, hsa-miR-642a-3p, hsa-miR-4690-3p, hsa-miR-6733-3p, hsa-miR-885-3p, hsa-miR-3132, hsa-miR-4492, hsa-miR-573, hsa-miR-330-3p, hsa-miR-4504, hsa-miR-3138, hsa-miR-4274, hsa-miR-6842-5p, hsa-miR-204-3p,
hsa-miR-3184-5p, hsa-miR-4436b-5p, hsa-miR-3662, hsa-miR-4722-3p, hsa-miR-671-3p, hsa-miR-3160-5p, hsa-miR-585-5p, hsa-miR-4765, hsa-miR-3660, hsa-miR-4473, hsa-miR-4270, hsa-miR-1292-5p, hsa-miR-4525, hsa-miR-890, hsa-miR-93-5p, hsa-miR-4288, hsa-miR-6858-5p, hsa-miR-138-2-3p, hsa-miR-3157-5p, hsa-miR-301b-5p, hsa-miR-6509-3p, hsa-miR-4710, hsa-miR-6738-3p, hsa-miR-4448, hsa-miR-3194-5p,
hsa-miR-376b-5p, hsa-miR-4693-3p, hsa-miR-193b-5p, hsa-miR-1587, hsa-miR-7158-3p, hsa-miR-1185-1-3p, hsa-miR-296-5p, hsa-miR-5187-5p, hsa-miR-6830-5p, hsa-miR-27a-5p, hsa-miR-4793-3p, hsa-miR-6730-3p, hsa-miR-518a-5p, hsa-miR-513a-3p, hsa-miR-376a-2-5p, hsa-miR-623, hsa-miR-518d-5p, hsa-miR-1914-5p, hsa-miR-4714-3p, hsa-miR-6844, hsa-miR-766-5p, hsa-miR-3622b-5p, hsa-miR-1912-3p, hsa-miR-5699-3p, hsa-miR-621,
hsa-miR-4667-5p, hsa-miR-6806-5p, hsa-miR-8073, hsa-miR-548x-3p, hsa-miR-4324, hsa-miR-4735-5p, hsa-miR-3940-3p, hsa-miR-151b, hsa-miR-802, hsa-miR-636, hsa-miR-5687, hsa-miR-372-3p, hsa-miR-6750-5p, hsa-miR-4707-3p, hsa-miR-625-3p, hsa-miR-5688, hsa-miR-4327, hsa-miR-3125, hsa-miR-7855-5p, hsa-miR-449b-5p, hsa-miR-3973, hsa-miR-337-5p, hsa-miR-4699-3p, hsa-miR-6821-3p, hsa-miR-3926,
hsa-miR-6083, hsa-miR-371b-5p, hsa-miR-660-5p, hsa-miR-143-3p, hsa-miR-376c-3p, hsa-miR-759, hsa-miR-513a-5p, hsa-miR-616-5p, hsa-miR-520h, hsa-miR-200c-3p, hsa-miR-548j-5p, hsa-miR-6808-5p, hsa-miR-4749-5p, hsa-miR-4671-3p, hsa-miR-4723-3p, hsa-miR-4667-3p, hsa-miR-484, hsa-miR-210-3p, hsa-miR-3074-5p, hsa-miR-3150a-3p, hsa-miR-4715-3p, hsa-miR-4273, hsa-miR-8077, hsa-miR-3714, hsa-miR-216b-5p,
hsa-miR-6781-5p, hsa-miR-3128, hsa-miR-500b-5p, hsa-miR-1202, hsa-miR-379-3p, hsa-miR-6836-3p, hsa-miR-4443, hsa-miR-149-3p, hsa-miR-6130, hsa-miR-548ao-3p, hsa-miR-6778-3p, hsa-miR-4650-5p, hsa-miR-215-3p, hsa-miR-6759-3p, hsa-miR-30a-5p, hsa-miR-6829-3p, hsa-miR-523-5p, hsa-miR-5787, hsa-miR-3152-3p, hsa-miR-185-3p, hsa-miR-6793-5p, hsa-miR-452-5p, hsa-miR-302c-3p, hsa-miR-6857-3p, hsa-miR-302a-5p,
hsa-miR-7161-5p, hsa-miR-208a-3p, hsa-miR-4725-5p, hsa-miR-512-5p, hsa-miR-214-5p, hsa-miR-519e-5p, hsa-miR-329-3p, hsa-miR-5186, hsa-miR-1289, hsa-miR-423-5p, hsa-miR-10a-3p, hsa-miR-1285-5p, hsa-miR-7849-3p, hsa-miR-1281, hsa-miR-7108-3p, hsa-miR-542-3p, hsa-miR-661, hsa-miR-6790-5p, hsa-miR-6885-3p, hsa-miR-7153-3p, hsa-miR-25-5p, hsa-miR-4772-3p, hsa-miR-6785-5p, hsa-miR-182-5p, hsa-miR-548b-5p,
hsa-miR-548ay-3p, hsa-miR-6746-5p, hsa-miR-6856-5p, hsa-miR-599, hsa-miR-4423-5p, hsa-miR-6884-5p, hsa-miR-580-5p, hsa-miR-548o-5p, hsa-miR-4251, hsa-miR-3200-5p, hsa-miR-3121-5p, hsa-miR-1296-5p, hsa-miR-4726-3p, hsa-miR-596, hsa-miR-518c-3p, hsa-miR-8071, hsa-miR-25-3p, hsa-miR-664a-5p, hsa-miR-4293, hsa-miR-548ax, hsa-miR-422a, hsa-miR-301a-3p, hsa-miR-4260, hsa-miR-3922-3p, hsa-miR-2117,
hsa-miR-612, hsa-miR-5007-3p, hsa-miR-374b-3p, hsa-miR-23b-3p, hsa-miR-6127, hsa-miR-4659a-3p, hsa-miR-183-3p, hsa-miR-7109-5p, hsa-miR-135b-5p, hsa-miR-6877-5p, hsa-miR-761, hsa-miR-16-2-3p, hsa-miR-211-5p, hsa-miR-432-3p, hsa-miR-324-5p, hsa-miR-6741-3p, hsa-miR-654-5p, hsa-miR-4481, hsa-miR-4662a-3p, hsa-miR-6079, hsa-miR-4303, hsa-miR-20a-5p, hsa-miR-570-3p, hsa-miR-520e-3p, hsa-miR-6722-3p,
hsa-miR-6770-5p, hsa-miR-369-3p, hsa-miR-7156-3p, hsa-miR-4781-3p, hsa-miR-6726-5p, hsa-miR-1972, hsa-miR-6508-5p, hsa-miR-590-3p, hsa-miR-4433a-3p, hsa-miR-557, hsa-miR-6828-3p, hsa-miR-1270, hsa-miR-1261, hsa-miR-6890-3p, hsa-miR-520a-3p, hsa-miR-891b, hsa-miR-4684-5p, hsa-miR-335-3p, hsa-miR-3187-3p, hsa-miR-544a, hsa-miR-5011-5p, hsa-miR-8061, hsa-miR-7850-5p, hsa-miR-4423-3p, hsa-miR-4647,
hsa-miR-4771, hsa-miR-1237-3p, hsa-miR-6728-3p, hsa-miR-628-5p, hsa-miR-4476, hsa-miR-603, hsa-miR-548an, hsa-miR-4711-5p, hsa-miR-19a-5p, hsa-miR-6871-5p, hsa-miR-4693-5p, hsa-miR-624-3p, hsa-miR-4278, hsa-miR-664b-3p, hsa-miR-3117-3p, hsa-miR-550b-2-5p, hsa-miR-218-1-3p, hsa-miR-3129-5p, hsa-miR-6762-5p, hsa-miR-7845-5p, hsa-miR-1290, hsa-miR-6811-3p, hsa-miR-139-5p, hsa-miR-4753-5p, hsa-miR-656-3p,
hsa-miR-4271, hsa-miR-3912-5p, hsa-miR-4420, hsa-miR-320e, hsa-miR-378e, hsa-miR-4518, hsa-miR-4433b-5p, hsa-miR-548aj-5p, hsa-miR-5702, hsa-miR-370-3p, hsa-miR-106b-3p, hsa-miR-4685-3p, hsa-miR-450a-1-3p, hsa-miR-4263, hsa-miR-384, hsa-miR-4650-3p, hsa-miR-4277, hsa-miR-1238-3p, hsa-miR-216a-5p, hsa-miR-1913, hsa-miR-1908-5p, hsa-miR-1224-5p, hsa-miR-670-3p, hsa-miR-1179, hsa-miR-3606-3p,
hsa-miR-99b-3p, hsa-miR-29c-3p, hsa-miR-6796-3p, hsa-miR-1302, hsa-miR-449a, hsa-let-7g-5p, hsa-miR-6501-5p, hsa-miR-495-3p, hsa-miR-6802-3p, hsa-miR-6840-3p, hsa-miR-4520-3p, hsa-miR-1287-5p, hsa-miR-1250-5p, hsa-miR-499b-5p, hsa-miR-6839-5p, hsa-miR-4441, hsa-miR-367-3p, hsa-miR-6134, hsa-miR-3655, hsa-miR-6780b-5p, hsa-miR-432-5p, hsa-miR-1238-5p, hsa-miR-505-5p, hsa-miR-4290, hsa-miR-502-5p,
hsa-miR-3927-3p, hsa-miR-1343-5p, hsa-miR-4720-3p, hsa-miR-374b-5p, hsa-miR-1255b-5p, hsa-miR-1227-5p, hsa-miR-4713-5p, hsa-miR-184, hsa-miR-2113, hsa-miR-525-3p, hsa-miR-519c-5p, hsa-miR-6128, hsa-miR-6836-5p, hsa-miR-134-3p, hsa-miR-96-5p, hsa-miR-6755-5p, hsa-miR-340-5p, hsa-miR-6856-3p, hsa-miR-657, hsa-miR-3678-3p, hsa-miR-4725-3p, hsa-miR-6510-5p, hsa-miR-376c-5p, hsa-miR-3126-5p, hsa-miR-6787-5p,
hsa-miR-6760-5p, hsa-miR-4468, hsa-miR-509-5p, hsa-miR-5701, hsa-miR-33b-5p, hsa-miR-6715b-3p, hsa-miR-4286, hsa-miR-122b-3p, hsa-miR-4659a-5p, hsa-miR-4496, hsa-miR-4487, hsa-miR-4512, hsa-miR-4720-5p, hsa-miR-4795-5p, hsa-miR-4690-5p, hsa-miR-1825, hsa-miR-587, hsa-miR-582-3p, hsa-miR-4493, hsa-miR-7154-5p, hsa-miR-4498, hsa-miR-1180-5p, hsa-miR-4786-5p, hsa-miR-6086, hsa-miR-431-5p,
hsa-miR-6807-5p, hsa-miR-4516, hsa-miR-3692-3p, hsa-miR-5008-5p, hsa-miR-4719, hsa-miR-5586-3p, hsa-miR-3621, hsa-miR-4645-3p, hsa-miR-548b-3p, hsa-miR-198, hsa-miR-382-5p, hsa-miR-6129, hsa-miR-30d-3p, hsa-miR-6511b-5p, hsa-miR-8062, hsa-miR-4299, hsa-let-7b-3p, hsa-miR-7153-5p, hsa-miR-4302, hsa-miR-942-5p, hsa-miR-103a-2-5p, hsa-miR-1277-3p, hsa-miR-4774-3p, hsa-miR-6509-5p, hsa-miR-7106-5p,
hsa-miR-656-5p, hsa-miR-4474-3p, hsa-miR-23a-3p, hsa-miR-6077, hsa-miR-6739-3p, hsa-miR-2110, hsa-miR-8054, hsa-miR-30c-1-3p, hsa-miR-4748, hsa-miR-4475, hsa-miR-4537, hsa-miR-3976, hsa-miR-4794, hsa-miR-3670, hsa-miR-6815-5p, hsa-miR-6829-5p, hsa-miR-936, hsa-miR-302f, hsa-miR-6791-3p, hsa-miR-4289, hsa-miR-597-3p, hsa-miR-5100, hsa-miR-608, hsa-miR-6076, hsa-miR-3675-5p,
hsa-miR-4726-5p, hsa-miR-641, hsa-miR-6852-5p, hsa-miR-4447, hsa-miR-3620-3p, hsa-miR-425-5p, hsa-miR-548as-5p, hsa-miR-4466, hsa-miR-298, hsa-miR-144-3p, hsa-miR-548v, hsa-miR-8485, hsa-miR-4252, hsa-miR-208b-5p, hsa-miR-548m, hsa-miR-4738-3p, hsa-miR-6786-5p, hsa-miR-223-5p, hsa-miR-5694, hsa-miR-6503-3p, hsa-miR-379-5p, hsa-miR-3126-3p, hsa-miR-196a-5p, hsa-miR-4470, hsa-miR-4508,
hsa-miR-32-3p, hsa-miR-1250-3p, hsa-miR-874-3p, hsa-miR-567, hsa-miR-6736-3p, hsa-miR-4664-5p, hsa-miR-6720-5p, hsa-miR-4428, hsa-miR-1224-3p, hsa-miR-4804-5p, hsa-miR-548a-5p, hsa-miR-2681-5p, hsa-miR-4721, hsa-miR-3611, hsa-miR-4465, hsa-miR-5583-3p, hsa-miR-4297, hsa-miR-4759, hsa-miR-892c-3p, hsa-miR-6846-3p, hsa-miR-205-5p, hsa-miR-4317, hsa-miR-4517, hsa-miR-34a-5p, hsa-miR-548aq-3p,
hsa-miR-4524b-3p, hsa-miR-1205, hsa-miR-4529-5p, hsa-miR-4742-3p, hsa-miR-889-3p, hsa-miR-142-5p, hsa-miR-4744, hsa-miR-148b-5p, hsa-miR-877-3p, hsa-miR-3665, hsa-miR-409-3p, hsa-miR-92b-3p, hsa-miR-1225-3p, hsa-miR-4635, hsa-miR-378a-3p, hsa-miR-4755-5p, hsa-miR-373-3p, hsa-miR-548t-3p, hsa-miR-125b-1-3p, hsa-miR-8055, hsa-miR-4708-3p, hsa-miR-3161, hsa-miR-6516-5p, hsa-miR-1915-5p, hsa-miR-649,
hsa-let-7c-5p, hsa-miR-147a, hsa-miR-29b-3p, hsa-miR-8084, hsa-miR-3189-3p, hsa-miR-4521, hsa-miR-4695-3p, hsa-miR-6867-3p, hsa-miR-519d-5p, hsa-miR-18b-5p, hsa-miR-3202, hsa-miR-518c-5p, hsa-miR-450b-3p, hsa-miR-4797-5p, hsa-miR-3689e, hsa-miR-637, hsa-miR-3919, hsa-miR-193a-5p, hsa-miR-4799-5p, hsa-miR-4673, hsa-miR-143-5p, hsa-miR-671-5p, hsa-miR-4711-3p, hsa-miR-7155-3p, hsa-miR-559,
hsa-miR-522-3p, hsa-miR-6719-3p, hsa-miR-6847-3p, hsa-miR-654-3p, hsa-miR-5690, hsa-miR-6892-5p, hsa-miR-491-3p, hsa-miR-6797-3p, hsa-miR-582-5p, hsa-miR-224-3p, hsa-miR-200a-3p, hsa-miR-6874-3p, hsa-miR-187-5p, hsa-miR-491-5p, hsa-miR-6825-5p, hsa-miR-7150, hsa-miR-765, hsa-miR-758-5p, hsa-miR-7-1-3p, hsa-miR-6132, hsa-miR-4697-3p, hsa-miR-620, hsa-miR-578, hsa-miR-6765-5p, hsa-miR-26a-5p,
hsa-miR-516b-5p, hsa-miR-4712-3p, hsa-miR-6732-5p, hsa-miR-586, hsa-miR-7110-3p, hsa-miR-4757-5p, hsa-miR-766-3p, hsa-miR-4677-5p, hsa-miR-5087, hsa-miR-216b-3p, hsa-let-7e-5p, hsa-miR-642b-3p, hsa-miR-3680-5p, hsa-miR-4294, hsa-miR-23b-5p, hsa-miR-3115, hsa-miR-548ah-5p, hsa-miR-5582-3p, hsa-miR-619-5p, hsa-miR-8085, hsa-miR-876-5p, hsa-miR-136-3p, hsa-miR-514b-3p, hsa-miR-16-1-3p, hsa-miR-6868-3p,
hsa-miR-504-3p, hsa-miR-516a-3p, hsa-miR-627-3p, hsa-miR-3613-3p, hsa-miR-548c-5p, hsa-miR-5680, hsa-miR-6809-5p, hsa-miR-5002-5p, hsa-miR-339-5p, hsa-miR-505-3p, hsa-miR-378f, hsa-miR-548t-5p, hsa-miR-3186-3p, hsa-miR-6866-3p, hsa-miR-6754-3p, hsa-miR-3913-3p, hsa-miR-5003-3p, hsa-miR-29a-5p, hsa-miR-4649-3p, hsa-miR-3692-5p, hsa-miR-375-3p, hsa-miR-6742-3p, hsa-miR-371a-5p, hsa-miR-4326, hsa-miR-4743-5p,
hsa-miR-4429, hsa-miR-1246, hsa-miR-3117-5p, hsa-miR-6750-3p, hsa-miR-6739-5p, hsa-miR-4704-3p, hsa-miR-627-5p, hsa-miR-92a-3p, hsa-miR-7151-5p, hsa-miR-197-3p, hsa-miR-6745, hsa-miR-4491, hsa-miR-4999-5p, hsa-miR-1293, hsa-miR-3659, hsa-miR-5590-5p, hsa-miR-891a-3p, hsa-miR-153-5p, hsa-miR-1273h-5p, hsa-miR-497-3p, hsa-miR-4514, hsa-miR-3130-5p, hsa-miR-924, hsa-miR-203a-3p, hsa-miR-2277-3p,
hsa-miR-151a-5p, hsa-miR-519a-5p, hsa-miR-1253, hsa-miR-6731-3p, hsa-miR-7112-5p, hsa-miR-500a-5p, hsa-miR-1304-5p, hsa-miR-3116, hsa-miR-563, hsa-miR-6892-3p, hsa-miR-541-3p, hsa-miR-455-5p, hsa-miR-6766-5p, hsa-miR-4486, hsa-miR-6857-5p, hsa-miR-412-3p, hsa-miR-4668-5p, hsa-miR-5683, hsa-miR-548as-3p, hsa-miR-4709-3p, hsa-miR-31-5p, hsa-miR-7703, hsa-miR-6511b-3p, hsa-miR-30e-3p, hsa-miR-135a-5p,
hsa-miR-34b-5p, hsa-miR-95-5p, hsa-miR-324-3p, hsa-miR-4742-5p, hsa-miR-128-2-5p, hsa-miR-6831-5p, hsa-miR-106a-3p, hsa-miR-3911, hsa-miR-3664-5p, hsa-miR-8076, hsa-miR-634, hsa-miR-27b-3p, hsa-miR-181a-3p, hsa-miR-3120-5p, hsa-miR-8052, hsa-miR-548k, hsa-miR-196b-5p, hsa-miR-577, hsa-miR-4309, hsa-miR-1256, hsa-miR-107, hsa-miR-4791, hsa-miR-4747-3p, hsa-miR-4646-5p, hsa-miR-548bb-3p,
hsa-miR-3927-5p, hsa-miR-1909-5p, hsa-miR-500b-3p, hsa-miR-3975, hsa-miR-4694-5p, hsa-miR-3176, hsa-miR-4800-5p, hsa-miR-4482-3p, hsa-miR-7159-5p, hsa-miR-200c-5p, hsa-miR-4773, hsa-miR-4654, hsa-miR-302c-5p, hsa-miR-1910-3p, hsa-miR-4522, hsa-miR-376a-5p, hsa-miR-6751-3p, hsa-miR-4747-5p, hsa-miR-526b-5p, hsa-miR-5001-5p, hsa-miR-4533, hsa-miR-4482-5p, hsa-miR-302d-3p, hsa-miR-92b-5p, hsa-miR-320d,
hsa-miR-215-5p, hsa-miR-134-5p, hsa-miR-548ah-3p, hsa-miR-6814-5p, hsa-miR-490-5p, hsa-miR-4530, hsa-miR-622, hsa-miR-3140-3p, hsa-miR-6771-3p, hsa-miR-5093, hsa-miR-7974, hsa-miR-6819-3p, hsa-miR-362-5p, hsa-miR-4683, hsa-miR-4700-3p, hsa-miR-659-3p, hsa-miR-4703-5p, hsa-miR-378d, hsa-miR-4418, hsa-miR-6822-5p, hsa-miR-3180-5p, hsa-miR-6811-5p, hsa-miR-3605-3p, hsa-miR-648, hsa-miR-548l,
hsa-miR-1262, hsa-miR-187-3p, hsa-miR-6783-5p, hsa-miR-6090, hsa-miR-216a-3p, hsa-miR-1182, hsa-miR-4776-5p, hsa-miR-28-3p, hsa-miR-5090, hsa-miR-1207-5p, hsa-miR-5196-3p, hsa-miR-6805-3p, hsa-miR-6736-5p, hsa-miR-625-5p, hsa-miR-4280, hsa-miR-101-3p, hsa-miR-122-3p, hsa-miR-1236-5p, hsa-miR-5588-5p, hsa-miR-6764-5p, hsa-miR-1301-3p, hsa-miR-8075, hsa-miR-3155a, hsa-miR-548z, hsa-miR-4484,
hsa-miR-1911-3p, hsa-miR-6784-5p, hsa-miR-146a-3p, hsa-miR-650, hsa-miR-1321, hsa-miR-1295b-3p, hsa-miR-5699-5p, hsa-miR-6800-3p, hsa-miR-1226-3p, hsa-miR-1255a, hsa-miR-5591-5p, hsa-miR-4660, hsa-miR-4764-3p, hsa-miR-4292, hsa-miR-6759-5p, hsa-miR-6889-5p, hsa-miR-6879-5p, hsa-miR-6085, hsa-miR-4722-5p, hsa-miR-374c-5p, hsa-miR-4536-5p, hsa-miR-3650, hsa-miR-1304-3p, hsa-miR-676-5p, hsa-miR-6832-3p,
hsa-miR-510-3p, hsa-miR-133b, hsa-miR-4436b-3p, hsa-miR-3689b-5p, hsa-miR-452-3p, hsa-miR-137-3p, hsa-miR-4752, hsa-miR-9500, hsa-miR-516b-3p, hsa-miR-1264, hsa-miR-1276, hsa-miR-4779, hsa-miR-6882-5p, hsa-miR-2052, hsa-miR-4287, hsa-miR-4745-3p, hsa-miR-6778-5p, hsa-miR-6863, hsa-miR-6845-3p, hsa-miR-1296-3p, hsa-miR-548d-3p, hsa-miR-6809-3p, hsa-miR-449c-5p, hsa-miR-5706, hsa-miR-513b-5p,
hsa-miR-5583-5p, hsa-miR-4634, hsa-miR-203a-5p, hsa-miR-6715a-3p, hsa-miR-208a-5p, hsa-miR-136-5p, hsa-miR-4803, hsa-miR-485-5p, hsa-miR-96-3p, hsa-miR-6790-3p, hsa-miR-4731-5p, hsa-miR-6749-3p, hsa-miR-302b-3p, hsa-miR-206, hsa-miR-5189-3p, hsa-miR-520b-3p, hsa-miR-548e-5p, hsa-miR-373-5p, hsa-miR-508-5p, hsa-miR-3688-5p, hsa-miR-3622b-3p, hsa-miR-148b-3p, hsa-miR-4531, hsa-miR-190b-5p, hsa-miR-4652-3p,
hsa-miR-4741, hsa-miR-3194-3p, hsa-miR-6505-5p, hsa-miR-4729, hsa-miR-598-3p, hsa-miR-3925-5p, hsa-miR-99b-5p, hsa-miR-4638-5p, hsa-miR-4781-5p, hsa-miR-1236-3p, hsa-let-7c-3p, hsa-miR-4275, hsa-miR-4701-3p, hsa-miR-509-3p, hsa-miR-3606-5p, hsa-miR-3124-3p, hsa-miR-222-3p, hsa-miR-21-3p, hsa-miR-3153, hsa-miR-4656, hsa-miR-125b-5p, hsa-miR-101-5p, hsa-miR-5582-5p, hsa-miR-873-3p, hsa-miR-4789-3p,
hsa-miR-6772-3p, hsa-miR-6823-5p, hsa-miR-507, hsa-miR-556-5p, hsa-miR-302e, hsa-miR-4764-5p, hsa-miR-6769a-5p, hsa-miR-550a-5p, hsa-miR-4438, hsa-miR-615-3p, hsa-miR-6728-5p, hsa-miR-6770-3p, hsa-miR-4316, hsa-miR-520g-5p, hsa-miR-6721-5p, hsa-miR-6800-5p, hsa-miR-6887-5p, hsa-miR-4775, hsa-miR-19b-3p, hsa-miR-3142, hsa-miR-6780a-5p, hsa-miR-497-5p, hsa-miR-320a-3p, hsa-miR-33a-3p, hsa-miR-3133,
hsa-miR-1275, hsa-miR-1307-3p, hsa-miR-3168, hsa-miR-4651, hsa-miR-6766-3p, hsa-miR-939-3p, hsa-let-7i-5p, hsa-miR-7162-5p, hsa-miR-4662b, hsa-miR-5002-3p, hsa-miR-4452, hsa-miR-4691-3p, hsa-miR-217-5p, hsa-miR-3175, hsa-miR-323a-5p, hsa-miR-5004-3p, hsa-miR-526a-5p, hsa-miR-3156-3p, hsa-miR-4671-5p, hsa-miR-4298, hsa-miR-4772-5p, hsa-miR-764, hsa-miR-6501-3p, hsa-miR-3614-3p, hsa-miR-558,
hsa-miR-8072, hsa-miR-520c-5p, hsa-miR-26a-2-3p, hsa-miR-6777-5p, hsa-miR-940, hsa-miR-6727-3p, hsa-miR-4769-5p, hsa-miR-3616-3p, hsa-miR-3928-3p, hsa-miR-4469, hsa-miR-188-5p, hsa-miR-4790-3p, hsa-miR-4668-3p, hsa-miR-4670-3p, hsa-miR-1267, hsa-miR-885-5p, hsa-miR-193b-3p, hsa-miR-144-5p, hsa-miR-3136-5p, hsa-miR-4456, hsa-miR-1199-5p, hsa-miR-500a-3p, hsa-miR-6822-3p, hsa-miR-20b-5p, hsa-miR-8060,
hsa-miR-888-3p, hsa-miR-4737, hsa-miR-4717-3p, hsa-miR-4642, hsa-miR-193a-3p, hsa-miR-6807-3p, hsa-miR-1248, hsa-miR-151a-3p, hsa-miR-631, hsa-miR-3917, hsa-miR-6126, hsa-miR-98-3p, hsa-miR-6885-5p, hsa-miR-3620-5p, hsa-miR-381-3p, hsa-miR-330-5p, hsa-miR-4268, hsa-miR-6165, hsa-miR-5094, hsa-miR-451b, hsa-miR-4685-5p, hsa-miR-411-5p, hsa-miR-6769a-3p, hsa-miR-103a-3p, hsa-miR-3164,
hsa-miR-4770, hsa-miR-4669, hsa-miR-935, hsa-miR-196b-3p, hsa-miR-520g-3p, hsa-miR-4659b-5p, hsa-miR-6804-5p, hsa-miR-708-5p, hsa-miR-3942-5p, hsa-miR-6842-3p, hsa-miR-7155-5p, hsa-miR-711, hsa-miR-498-5p, hsa-miR-548a-3p, hsa-miR-2467-3p, hsa-miR-653-3p, hsa-miR-200b-5p, hsa-miR-125a-3p, hsa-miR-3065-5p, hsa-miR-589-3p, hsa-miR-331-3p, hsa-miR-4801, hsa-miR-6787-3p, hsa-miR-5692a, hsa-miR-6131,
hsa-miR-185-5p, hsa-miR-3119, hsa-miR-4307, hsa-miR-3667-3p, hsa-miR-3921, hsa-miR-219a-2-3p, hsa-miR-511-3p, hsa-miR-8064, hsa-miR-6760-3p, hsa-miR-651-3p, hsa-miR-642b-5p, hsa-miR-6776-5p, hsa-miR-199a-5p, hsa-miR-892a, hsa-miR-4301, hsa-miR-4426, hsa-miR-6794-5p, hsa-miR-4782-5p, hsa-miR-4269, hsa-miR-20a-3p, hsa-miR-510-5p, hsa-miR-4653-5p, hsa-miR-548w, hsa-miR-153-3p, hsa-miR-1228-3p,
hsa-miR-6890-5p, hsa-miR-1909-3p, hsa-miR-7160-5p, hsa-miR-4733-5p, hsa-miR-6824-5p, hsa-miR-1252-5p, hsa-miR-4510, hsa-miR-4689, hsa-miR-630, hsa-miR-3147, hsa-miR-3689d, hsa-miR-126-5p, hsa-miR-5591-3p, hsa-miR-522-5p, hsa-miR-769-3p, hsa-miR-3974, hsa-miR-3192-5p, hsa-miR-4676-3p, hsa-miR-3689c, hsa-miR-5091, hsa-miR-6080, hsa-miR-3613-5p, hsa-miR-504-5p, hsa-miR-1251-5p, hsa-miR-4318,
hsa-miR-3160-3p, hsa-miR-606, hsa-miR-15b-5p, hsa-miR-4700-5p, hsa-miR-3149, hsa-miR-574-5p, hsa-miR-8068, hsa-miR-6801-5p, hsa-miR-4795-3p, hsa-miR-2054, hsa-miR-4762-5p, hsa-miR-4648, hsa-miR-3178, hsa-miR-433-5p, hsa-miR-302a-3p, hsa-miR-6837-3p, hsa-miR-3664-3p, hsa-miR-4445-5p, hsa-miR-548at-5p, hsa-miR-4761-5p, hsa-miR-4534, hsa-miR-1245a, hsa-miR-670-5p, hsa-miR-548f-5p, hsa-miR-532-3p,
hsa-miR-548g-5p, hsa-miR-1245b-5p, hsa-miR-3667-5p, hsa-miR-6789-5p, hsa-miR-5189-5p, hsa-miR-3618, hsa-miR-3159, hsa-miR-6794-3p, hsa-miR-7704, hsa-miR-100-5p, hsa-miR-186-3p, hsa-miR-3622a-3p, hsa-miR-4632-5p, hsa-miR-4633-3p, hsa-miR-6874-5p, hsa-miR-552-5p, hsa-miR-4802-3p, hsa-miR-520f-3p, hsa-miR-4320, hsa-miR-550a-3-5p, hsa-miR-372-5p, hsa-miR-106b-5p, hsa-miR-4488, hsa-miR-645, hsa-miR-2681-3p,
hsa-miR-3686, hsa-miR-7108-5p, hsa-miR-3155b, hsa-miR-181a-5p, hsa-miR-433-3p, hsa-miR-4425, hsa-miR-4661-5p, hsa-miR-1251-3p, hsa-miR-513c-3p, hsa-miR-3190-5p, hsa-miR-6761-5p, hsa-miR-4313, hsa-miR-4435, hsa-miR-663a, hsa-miR-219a-1-3p, hsa-miR-520f-5p, hsa-miR-342-3p, hsa-miR-4760-5p, hsa-miR-548ap-3p, hsa-miR-4495, hsa-miR-644a

microRNA set: centrosome (GO:0005813)
